Organism: Xenopus laevis
Source: Gene Ontology annotations
Aspect: cellular component
Evidence codes: IEA electronic annotation; ISS sequence or structural similarity

Genes annotated directly (2):
- vps51.S (VPS51 GARP complex subunit S homeolog): located in, ISS; IEA
- washc1.L (WASH complex subunit 1 L homeolog): located in, ISS

Genes annotated directly: located in, IEA (48):
- sgk3.L (serum/glucocorticoid regulated kinase family member 3 L homeolog)
- rnf11.S (ring finger protein 11 S homeolog)
- rabgef1.L (RAB guanine nucleotide exchange factor (GEF) 1 L homeolog)
- pheta1.L (PH domain containing endocytic trafficking adaptor 1 L homeolog)
- dnm1.S (dynamin 1 S homeolog)
- vps53.L (VPS53 GARP complex subunit L homeolog)
- vps51.L (VPS51 GARP complex subunit L homeolog)
- dnm2.L (dynamin 2 L homeolog)
- arhgap44.L (Rho GTPase activating protein 44 L homeolog)
- kcnk1.L (potassium channel, two pore domain subfamily K, member 1 L homeolog)
- pheta2.S (PH domain containing endocytic trafficking adaptor 2 S homeolog)
- tmem230.S (transmembrane protein 230 S homeolog)
- pheta2.L (PH domain containing endocytic trafficking adaptor 2 L homeolog)
- itsn1.L (intersectin 1 L homeolog)
- micall1.L (MICAL like 1 L homeolog)
- amotl2.L (angiomotin like 2 L homeolog)
- dnm2.S (dynamin 2 S homeolog)
- micall1.S (MICAL like 1 S homeolog)
- sgk3.S (serum/glucocorticoid regulated kinase family member 3 S homeolog)
- gper1.S (G protein-coupled estrogen receptor 1 S homeolog)
- kcnk6.L (potassium channel, two pore domain subfamily K, member 6 L homeolog)
- optn.L (optineurin L homeolog)
- bace1.S (beta-site APP-cleaving enzyme 1 S homeolog)
- kcnk7.L (potassium channel, two pore domain subfamily K, member 7 L homeolog)
- amotl2.S (angiomotin like 2 S homeolog)
- bace1.L (beta-site APP-cleaving enzyme 1 L homeolog)
- kcnk1.S (potassium channel, two pore domain subfamily K, member 1 S homeolog)
- rab14.S (RAB14, member RAS oncogene family S homeolog)
- tmem230.L (transmembrane protein 230 L homeolog)
- vps53.S (VPS53 GARP complex subunit S homeolog)
- relch.S (RAB11 binding and LisH S homeolog)
- atp11c.L (ATPase, class VI, type 11C L homeolog)
- atp11a.S (ATPase, class VI, type 11A S homeolog)
- gper1.L (G protein-coupled estrogen receptor 1 L homeolog)
- kcnk6.S (potassium channel, two pore domain subfamily K, member 6 S homeolog)
- rnf11.L (ring finger protein 11 L homeolog)
- lamp5.S (lysosomal associated membrane protein family member 5 S homeolog)
- rabep1.L (rabaptin, RAB GTPase binding effector protein 1 L homeolog)
- micall2.L (MICAL-like 2 L homeolog)
- arhgap44.S (Rho GTPase activating protein 44 S homeolog)
- optn.S (optineurin S homeolog)
- unc13d.L (unc-13 homolog D L homeolog)
- rabgef1.S (RAB guanine nucleotide exchange factor (GEF) 1 S homeolog)
- relch.L (RAB11 binding and LisH L homeolog)
- atp11c.S (ATPase, class VI, type 11C S homeolog)
- atp11a.L (ATPase, class VI, type 11A L homeolog)
- micall2.S (MICAL-like 2 S homeolog)
- XB5957062.L (provisional ortholog of pleckstrin homology domain containing A3 L homeolog)

Further genes annotated to more specific terms (68):
- abcb11.2.S (ATP binding cassette subfamily B member 11, gene 2 S homeolog)
- abcc4.L (ATP binding cassette subfamily C member 4 L homeolog)
- abhd17a.L (abhydrolase domain containing 17A L homeolog)
- abhd17a.S (abhydrolase domain containing 17A S homeolog)
- abhd17b.L (abhydrolase domain containing 17B L homeolog)
- abhd17b.S (abhydrolase domain containing 17B S homeolog)
- abhd17c.L (abhydrolase domain containing 17C L homeolog)
- abhd17c.S (abhydrolase domain containing 17C S homeolog)
- acap1.S (ArfGAP with coiled-coil, ankyrin repeat and PH domains 1 S homeolog)
- arf6.2.L (ADP ribosylation factor 6 L homeolog)
- arf6.2.S (ADP ribosylation factor 6 S homeolog)
- arf6.L (ARF GTPase 6 L homeolog)
- arf6.S (ARF GTPase 6 S homeolog)
- atg9a.L (autophagy related 9A L homeolog)
- atg9a.S (autophagy related 9A S homeolog)
- atp11b.L (ATPase, class VI, type 11B L homeolog)
- cftr.L (cystic fibrosis transmembrane conductance regulator L homeolog)
- cftr.S (cystic fibrosis transmembrane conductance regulator S homeolog)
- ehd1.L (EH domain containing 1 L homeolog)
- ehd1.S (EH domain containing 1 S homeolog)
- inpp4a.L (inositol polyphosphate-4-phosphatase type I A L homeolog)
- inpp4a.S (inositol polyphosphate-4-phosphatase type I A S homeolog)
- mtmr4.L (myotubularin related protein 4 L homeolog)
- nsg1.L (neuronal vesicle trafficking associated 1 L homeolog)
- nsg1.S (neuronal vesicle trafficking associated 1 S homeolog)
- ntrk1.L (neurotrophic receptor tyrosine kinase 1 L homeolog)
- pacsin2.S (protein kinase C and casein kinase substrate in neurons 2 S homeolog)
- pdlim4.L (PDZ and LIM domain 4 L homeolog)
- pdlim4.S (PDZ and LIM domain 4 S homeolog)
- rab11a.L (RAB11A, member RAS oncogene family L homeolog)
- rab11a.S (RAB11A, member RAS oncogene family S homeolog)
- rab11b.2.L (RAB11B, member RAS oncogene family, gene 2 L homeolog)
- rab11b.2.S (RAB11B, member RAS oncogene family, gene 2 S homeolog)
- rab11b.L (RAB11B, member RAS oncogene family gene 1 L homeolog)
- rab11b.S (RAB11B, member RAS oncogene family gene 1 S homeolog)
- rab11fip1.L (RAB11 family interacting protein 1 (class I) L homeolog)
- rab11fip1.S (RAB11 family interacting protein 1 (class I) S homeolog)
- rab11fip2.L (RAB11 family interacting protein 2 (class I) L homeolog)
- rab11fip2.S (RAB11 family interacting protein 2 (class I) S homeolog)
- rab11fip3.L (RAB11 family interacting protein 3 (class II) L homeolog)
- rab11fip3.S (RAB11 family interacting protein 3 (class II) S homeolog)
- rab11fip4.L (RAB11 family interacting protein 4 (class II) L homeolog)
- rab11fip4.S (RAB11 family interacting protein 4 (class II) S homeolog)
- rab11fip4l.L (RAB11 family interacting protein 4 (class II) like L homeolog)
- rab11fip5.L (RAB11 family interacting protein 5 (class 1) L homeolog)
- rab12.L (RAB12, member RAS oncogene family L homeolog)
- rab12.S (RAB12, member RAS oncogene family S homeolog)
- rab13.L (RAB13, member RAS oncogene family L homeolog)
- rap2a.L (RAP2A, member of RAS oncogene family L homeolog)
- rap2a.S (RAP2A, member of RAS oncogene family S homeolog)
- rap2b.L (RAP2B, member of RAS oncogene family L homeolog)
- rap2b.S (RAP2B, member of RAS oncogene family S homeolog)
- rap2c.L (RAP2C, member of RAS oncogene family L homeolog)
- rap2c.S (RAP2C, member of RAS oncogene family S homeolog)
- scamp5.2.L (secretory carrier membrane protein 5 gene 2 L homeolog)
- scamp5.2.S (secretory carrier membrane protein 5 gene 2 S homeolog)
- slc31a1.L (solute carrier family 31 (copper transporter), member 1 L homeolog)
- slc31a1.S (solute carrier family 31 (copper transporter), member 1 S homeolog)
- slc39a4.S (solute carrier family 39 (zinc transporter), member 4 S homeolog)
- slc9a5.L (solute carrier family 9 member A5 L homeolog)
- slc9a6.L (solute carrier family 9, subfamily A (NHE6, cation proton antiporter 6), member 6 L homeolog)
- slc9a7.L (solute carrier family 9 member A7 L homeolog)
- slc9a7.S (solute carrier family 9 member A7 S homeolog)
- slc9a9.L (solute carrier family 9, subfamily A (NHE9, cation proton antiporter 9), member 9 L homeolog)
- sorl1.L (sortilin-related receptor, L(DLR class) A repeats containing L homeolog)
- stx12.L (syntaxin 12 L homeolog)
- tpcn1.L (two pore segment channel 1 L homeolog)
- vps50.L (VPS50 EARP/GARPII complex subunit L homeolog)

GO term: recycling endosome
An organelle consisting of a network of tubules that functions in targeting molecules, such as receptors transporters and lipids, to the plasma membrane.
Identifier: GO:0055037
Synonyms: endosomal recycling compartment
Parent terms: is a endosome
Child terms with annotated genes: recycling endosome membrane (68); EARP complex (3)
